# nucleotide transmembrane transporter activity

Organism: Macaca mulatta
Source: Gene Ontology annotations
Aspect: molecular function
Evidence codes: IEA electronic annotation

Enables the transfer of a nucleotide, any compound consisting of a nucleoside that is esterified with (ortho)phosphate, from one side of a membrane to the other.

Genes annotated directly (1):
- SLC25A32 (solute carrier family 25 member 32): enables, IEA

Further genes annotated to more specific terms (29):
SLC25A42 SLC25A31 SLC35B3 LOC719811 SLC25A5 SLC25A52 SLC25A4 SLC25A53 SLC25A23 SLC35B2 SLC19A1 SLC25A17 SLC25A24 SLC25A51 WARS1 LRRC8A ABCC5 SLC17A9 SLC25A43 SLC25A41 ABCC4 SLC25A36 SLC46A2 PANX1 ANKH
SLC25A25 SLC25A33 LOC695041 ABCC11

Identifier: GO:0015215
Parent terms: is a organophosphate ester transmembrane transporter activity; is a nucleobase-containing compound transmembrane transporter activity
Child terms with annotated genes: purine nucleotide transmembrane transporter activity (27); pyrimidine nucleotide transmembrane transporter activity (2); FAD transmembrane transporter activity (2); FMN transmembrane transporter activity (1)
